Organism: Sus scrofa
Source: Gene Ontology annotations
Aspect: molecular function
Evidence codes: IEA electronic annotation

Genes annotated directly (1):
- FCER1G: enables, IEA

Further genes annotated to more specific terms (1):
FCER1A

GO term: IgE receptor activity
Combining with an immunoglobulin of the IgE isotype via the Fc region, and transmitting the signal from one side of the membrane to the other to initiate a change in cell activity.
Identifier: GO:0019767
Parent terms: is a immunoglobulin receptor activity
Child terms with annotated genes: high-affinity IgE receptor activity (1)
